Organism: Bos taurus
Source: Gene Ontology annotations
Aspect: molecular function
Evidence codes: IBA biological aspect of ancestor; IEA electronic annotation

Genes annotated directly (4):
- BCKDK: enables, IBA
- PDK1: enables, IBA; IEA
- PDK2: enables, IEA
- PDK4: enables, IEA

GO term: pyruvate dehydrogenase (acetyl-transferring) kinase activity
Catalysis of the reaction: ATP + L-seryl-[pyruvate dehydrogenase E1 alpha subunit] = ADP + H+ + O-phospho-L-seryl-[pyruvate dehydrogenase E1 alpha subunit].
Identifier: GO:0004740
Parent terms: is a protein serine/threonine kinase activity
